ERK1/MAPK3
Homo sapiens, PTMsigDB

Category: kinase substrate sites curated by PhosphoSitePlus

Substrates and sites (199):
- ERBB4: S1051; T699
- SREBF1: S117
- MARS1: S209; S825
- CTNND1: T906; T310; T308
- HSF4: S298
- ADAM17: T735
- OSBP2: S762; S766; S768; S763
- PCBP2: S272; T213; S173; S189
- NUP50: S315; S221
- EIF4EBP1: S65
- CRTC3: S391
- ETV6: S257; S213
- SLC6A4: T616
- MITF: S73
- ERBB2: T701
- DNM1L: S616
- WWC1: S548; S542
- RRN3: S633
- WTAP: S341; S306; T148
- CASP8: S387
- MYC: S62
- METTL3: S43; S525; S50
- SHARPIN: S165
- GRHL1: S76
- MAP2K1: T292; T286
- PML: T28; S527; S530; S38; S36; S40
- LRP6: S1490; T1572
- RRAS: S201
- CANX: S583
- NFATC1: S172
- WASF2 (WASP family member 2): S343; S351; T346
- POU5F1: S111
- ITGB4: S1356
- TOB1: S154; S152; S164
- TPD52: S40
- MYB (MYB proto-oncogene, transcription factor): S532
- HNF4A: S148; S147; S313; S262; S138; T469; T166; S95; T467; S142; T139; S143; S167; S461; S151; S265
- CIC: S1389; S1409
- SPHK2: T614; S387
- FOSL2: T322; S320
- CEBPA: S21
- SP3: S73
- TRAP1: S511
- TAL2: S100
- SREBF2: S432; S455
- LIMA1: S604; S374; S362
- BCL6: S333; S343
- PDE4D: S579; S651
- THRB (thyroid hormone receptor beta): S142
- SORBS3: S188
- PALLD: S808; S688
- NCOA2: S736
- DAPK1: S734
- DEPTOR: S235
- MKNK1: T385
- TOP2A: S1247; S1361; S1354; S1393; S1213
- CDKN1B: T187
- SP1: S59; T739; T453
- ABI1: S410; S183; S225; S267; T394; S392; S216; T265
- PLCB1: S982
- GORASP2: T222; T225
- CAD: T456
- DUSP4: S386; S391
- EXOC7: S250
- PTPN12: S571
- MTMR2: S58
- MED14: S986
- MAZ: T72
- HSPB8: S24; T87; S27
- BANP: T337; T352
- NCOA1: T1179; S1185
- MAPK7: T733
- BCL2L11: S69
- NUP153: T388; T369; S516; S257; S338; S320; S529; S334; T413; S522
- MYCN: S62
- ELK1: S389; S383
- CEBPB: T235
- RXRA: S260
- MCTS1: T81
- FOS: S374; T232; T331; T325
- MYLK: T978; S1779; S947
- STAT3: S727
- ATF2: T69; T71
- CIITA: S280; S288
- IRS1: S616
- JUN: S73; S63
- E2F4: S384; S244
- BAD (BCL2 associated agonist of cell death): S75
- NUP214: S1809; S1710
- MAPK3: T207; Y204
- LCK (LCK proto-oncogene, Src family tyrosine kinase): S59
- LAT: T155
- GSK3B: T43
- EWSR1: T79
- CREBBP: S93
- ESR1: S104; S118; S106
- EGFR: T693
- XBP1: S68; S181
- PXN: S83; S126; S130
- CDKN1A: S98; S130
- CASP9: T125
- NOS2 (nitric oxide synthase 2): S745
- HSF1: S307; S326
- FBXW7: S176; T205
- CDK2: T160
- ISX: S183
- MAFG: S124
- TAL1: S122
- RUNX1: S276; T300; S303; S462; S293
- GTF2I: S633; S627
- EIF4G1: S1232
- MAPT: T231; S199; S396; S404; T153; S46; S202; T217; T50; T181; T175; T212; T205; S422; S235
- NFATC4: S676
- HNRNPK: S284; S353
- PTPRCAP: S163
- RARG: S79
- TRPV3: T264
- PGR: S294
- SPHK1: S225
- SMAD2: S255; S250; S245; T8; T220
- RRAS2: S186
- MAGEA11: S174
- ARRB1: S412
- MARCKS: S46
- RPS6KA5: S360; T581
- STMN1: S25; S38
- PKM: S37
- SYMPK: T1257
- FGFR1: S777
- NCKIPSD: T242
- FHOD1: S498
- LIFR: S1044
- BAZ1B: S158
- RUNX2 (RUNX family transcription factor 2): S312; S294; S43; S24; S314; S503; S340; S28; S275
- MAP3K11: S758; S705
- RPTOR: S696; S863; S8
- MCL1: T92; T163
- RAF1: S301; S289; S296
- DUSP6: S174; S159; S197; S300
- RSPH3: T286
- AR: S651; S516
- LYL1: S36
- HDAC6: S1035; T1031
- MRTFA: S454
- ASB2: S371
- TP53: S392; S15
- PIP5K1C: S650
- BRAF: T401; T753; S151
- SULT4A1: T11
- BLVRA: S230
- GATA6: S266
- ARRB2: S14; T276
- FOXO3: S294; S425; S12; S344
- CAPN2 (calpain 2): S50
- RAB5A: S123
- MBP: T232
- CREM: S277
- SH2B1 (SH2B adaptor protein 1): S96
- KARS1: S207
- BAG3: S377; T285; S289
- EPAS1: S672
- TH: S35; S58; S62; S31
- DUSP5: S346; T321; S376
- MED1: T1457; T1032
- DHPS (deoxyhypusine synthase): S233
- ARHGEF2: T678; S959; T679
- DUSP1: S359; S364
- NCF1: S348; S345
- RPS3: T42
- NR3C2: S196; S263; S227; S361; S287; S238
- TWIST1: S68
- SEC16A: T593
- KRT8: S432
- TTK: S821
- BCL2: T74; S87; T56
- STAT5A: S780
- GLE1: S99; T102; S93; S92; S88
- GLRA1: S408
- SMAD4: T277
- EP300: S2039; S1038
- LIN28A: S200
- MCRIP1: T30; S21
- STAT1: S727
- CDCA5: S209; S79
- IL2RB: T476
- RHOA: S88; T100
- TSC2: S664
- ELK4: S387; S381
- SHOC2: T507
- YTHDF2: S39; T381
- NR3C1: S226
- RAC1: T108
- GAB2: S623
- CALD1: S534; S759; S789
- NOXA1: S282
- REST: S861; S864
- FGFR2: S780
- CTTN: S405; S418
- TAB1: S438
